Brain cell, Cortex
Homo sapiens, CellMarker 2.0

Papers: An atlas of cortical arealization identifies dynamic molecular signatures. Nature 2021 (PMID 34616070)
Tissue: Cortex
Condition: normal

Marker genes (1):
- FOXG1 (forkhead box G1): experiment (PMID 34616070)
